Gene list: LINC01861
Species: Homo sapiens
Database: Enrichr library lncHUB lncRNA Co-Expression
Set type: genes whose expression correlates most with the named gene across public RNA-seq samples
Resource: https://amp.pharm.mssm.edu/lnchub/

Genes (100):
- MRGPRG (MAS related GPR family member G)
- USP17L28 (ubiquitin specific peptidase 17 like family member 28)
- USP17L27 (ubiquitin specific peptidase 17 like family member 27)
- CCDC116 (coiled-coil domain containing 116)
- USP17L13 (ubiquitin specific peptidase 17 like family member 13)
- USP17L12 (ubiquitin specific peptidase 17 like family member 12)
- USP17L5 (ubiquitin specific peptidase 17 like family member 5)
- DUX4 (double homeobox 4)
- USP17L20 (ubiquitin specific peptidase 17 like family member 20)
- USP17L7 (ubiquitin specific peptidase 17 like family member 7)
- USP17L17 (ubiquitin specific peptidase 17 like family member 17)
- CABP2 (calcium binding protein 2)
- CDCP2 (CUB domain containing protein 2)
- KIAA0825 (KIAA0825)
- DEFB113 (defensin beta 113)
- IFNA4 (interferon alpha 4)
- ELOA3P (elongin A3, pseudogene)
- OR10Z1 (olfactory receptor family 10 subfamily Z member 1)
- OR11L1 (olfactory receptor family 11 subfamily L member 1)
- OR5H14 (olfactory receptor family 5 subfamily H member 14)
- ZNF552 (zinc finger protein 552)
- OR5AS1 (olfactory receptor family 5 subfamily AS member 1)
- USP17L15 (ubiquitin specific peptidase 17 like family member 15)
- LRP1B (LDL receptor related protein 1B)
- USP17L18 (ubiquitin specific peptidase 17 like family member 18)
- OR5P2 (olfactory receptor family 5 subfamily P member 2)
- OR5A2 (olfactory receptor family 5 subfamily A member 2)
- POTEI (POTE ankyrin domain family member I)
- USP17L19 (ubiquitin specific peptidase 17 like family member 19)
- OR13G1 (olfactory receptor family 13 subfamily G member 1)
- USP17L26 (ubiquitin specific peptidase 17 like family member 26)
- OR51M1 (olfactory receptor family 51 subfamily M member 1)
- ELOA3BP (elongin A3 family member B, pseudogene)
- OR1L6 (olfactory receptor family 1 subfamily L member 6)
- OR4X1 (olfactory receptor family 4 subfamily X member 1)
- USP17L11 (ubiquitin specific peptidase 17 like family member 11)
- OR6K6 (olfactory receptor family 6 subfamily K member 6)
- USP17L25 (ubiquitin specific peptidase 17 like family member 25)
- OR2T1 (olfactory receptor family 2 subfamily T member 1)
- OR8B12 (olfactory receptor family 8 subfamily B member 12)
- OR2T35 (olfactory receptor family 2 subfamily T member 35 (gene/pseudogene))
- OR1S2 (olfactory receptor family 1 subfamily S member 2)
- GOLGA6L2 (golgin A6 family like 2)
- OR4K17 (olfactory receptor family 4 subfamily K member 17)
- GARIN6 (golgi associated RAB2 interactor family member 6)
- PBOV1 (prostate and breast cancer overexpressed 1)
- OR2F2 (olfactory receptor family 2 subfamily F member 2)
- OR52M1 (olfactory receptor family 52 subfamily M member 1)
- GOLGA6L22 (golgin A6 family like 22)
- OR51A4 (olfactory receptor family 51 subfamily A member 4)
- IQCF2 (IQ motif containing F2)
- KRTAP10-9 (keratin associated protein 10-9)
- OR10G6 (olfactory receptor family 10 subfamily G member 6)
- RNF133 (ring finger protein 133)
- TBC1D26 (TBC1 domain family member 26)
- USP17L29 (ubiquitin specific peptidase 17 like family member 29)
- DEFB136 (defensin beta 136)
- OR14J1 (olfactory receptor family 14 subfamily J member 1)
- OR1L4 (olfactory receptor family 1 subfamily L member 4)
- PRKACG (protein kinase cAMP-activated catalytic subunit gamma)
- USP17L24 (ubiquitin specific peptidase 17 like family member 24)
- OR4C16 (olfactory receptor family 4 subfamily C member 16)
- ELOA3DP (elongin A3 family member D, pseudogene)
- OR2AJ1 (olfactory receptor family 2 subfamily AJ member 1)
- OR8U3 (olfactory receptor family 8 subfamily U member 3)
- OR2M2 (olfactory receptor family 2 subfamily M member 2)
- USP17L23 (ubiquitin specific peptidase 17 like family member 23)
- ADAM20 (ADAM metallopeptidase domain 20)
- OR2A5 (olfactory receptor family 2 subfamily A member 5)
- USP17L22 (ubiquitin specific peptidase 17 like family member 22)
- TAS2R16 (taste 2 receptor member 16)
- OR5AR1 (olfactory receptor family 5 subfamily AR member 1)
- OR6K2 (olfactory receptor family 6 subfamily K member 2)
- USP17L30 (ubiquitin specific peptidase 17 like family member 30)
- OR8D1 (olfactory receptor family 8 subfamily D member 1)
- USP17L2 (ubiquitin specific peptidase 17 like family member 2)
- OR5K4 (olfactory receptor family 5 subfamily K member 4)
- OR10K1 (olfactory receptor family 10 subfamily K member 1)
- DNAJB8 (DnaJ heat shock protein family (Hsp40) member B8)
- OR5W2 (olfactory receptor family 5 subfamily W member 2)
- TTLL8 (tubulin tyrosine ligase like 8)
- GPR148 (G protein-coupled receptor 148)
- OR14A2 (olfactory receptor family 14 subfamily A member 2)
- OR13C8 (olfactory receptor family 13 subfamily C member 8)
- SPATA31D4 (SPATA31 subfamily D member 4)
- USP17L21 (ubiquitin specific peptidase 17 like family member 21)
- USP17L10 (ubiquitin specific peptidase 17 like family member 10)
- BECN2 (beclin 2)
- FOXD4L4 (forkhead box D4 like 4)
- CIMAP1A (ciliary microtubule associated protein 1A)
- OR14K1 (olfactory receptor family 14 subfamily K member 1)
- OR1S1 (olfactory receptor family 1 subfamily S member 1)
- TBC1D28 (TBC1 domain family member 28)
- OR10AG1 (olfactory receptor family 10 subfamily AG member 1)
- DRC11L (dynein regulatory complex subunit 11 like)
- OR6F1 (olfactory receptor family 6 subfamily F member 1)
- ANKRD30A (ankyrin repeat domain 30A)
- LITAFD (LITAF domain containing)
- CCT8L2 (chaperonin containing TCP1 subunit 8 like 2)
- OR10C1 (olfactory receptor family 10 subfamily C member 1)
